# MP_CARDIOMYOPATHY

Organism: Mus musculus
Source: MSigDB 2026.2.Mm, Mammalian Phenotype Ontology

diseases of the heart (myocardium); may result from many causes

Members (114):
3425401B19Rik, A1cf, Abca1, Abca5, Abcg5, Acadm, Acadvl, Acan, Ace2, Adamtsl2, Alpk3, Atpaf1, Bin1, Calr, Cap2, Cav1, Cav3, Ccn3, Chd2, Chd7, Cox7a1, Csrp3, Ctnna3, Ctsl, Des,
Dmd, Dsg2, Dtna, Ecsit, Fkbp1a, Fnip1, Gaa, Gas2l3, Gja5, Gla, Gt(ROSA)26Sor, Hadha, Hadhb, Hbegf, Hexim1, Hey2, Hnrnpa1, Ighmbp2, Irx4, Klf15, Kras, Lama4, Lamp2, Large1, Ldb3,
Lemd2, Lmna, Lmod2, Lpo, Lrrc10, Ltbp4, Ly6e, Mcoln1, Med30, Mrgprd, Mrps12, mt-Co1, mt-Rnr2, Mto1, Mybpc3, Myh10, Myh11, Myh6, Myl2, Myo6, Myoz2, Nexn, Ngf, Nkx2-5, Odad2,
Opa3, Pdlim3, Pdlim5, Pold1, Ppara, Ppp1r13l, Ppp3r1, Ptpn11, Raf1, Rbm20, Rbpms, Rfx3, Rreb1, Ryr2, Scn5a, Serac1, Sgca, Sgcb, Sgcd, Sirt7, Slc6a4, Slc6a6, Sod2, Synm, Tatdn1,
Tbx20, Terc, Timp3, Tnnc1, Tnnt2, Trex1, Trim37, Trim54, Ttn, Uvrag, Wars2, Xirp1, Zdhhc16, Zmpste24

Exact source: MP:0005330
